Organism: Homo sapiens
Source: miEAA, miRWalk GO mature

microRNAs (6):
- hsa-miR-221-3p
- hsa-miR-769-5p
- hsa-miR-324-3p
- hsa-miR-18a-5p
- hsa-miR-181a-5p
- hsa-miR-26b-5p

microRNA set: GO0009101 glycoprotein biosynthetic process
